Lck Inhibitor
Homo sapiens, Probes & Drugs

Targets (13):
- BTK (Bruton tyrosine kinase): biochemical pActivity 6.39
- TEK (TEK receptor tyrosine kinase): biochemical pActivity 6.12
- TYK2 (tyrosine kinase 2): biochemical pActivity 5.92
- KIT (KIT proto-oncogene, receptor tyrosine kinase): biochemical pActivity 6.25
- JAK3 (Janus kinase 3): biochemical pActivity 6.82
- BRAF (B-Raf proto-oncogene, serine/threonine kinase): biochemical pActivity 6.27
- MAPK10 (mitogen-activated protein kinase 10): biochemical pActivity 5.14
- LYN (LYN proto-oncogene, Src family tyrosine kinase): biochemical pActivity 7.68
- KDR (kinase insert domain receptor): biochemical pActivity 5.29
- ZAP70 (zeta chain of T cell receptor associated protein kinase 70): biochemical pActivity 5.82
- SRC (SRC proto-oncogene, non-receptor tyrosine kinase): biochemical pActivity 6.92
- SYK (spleen associated tyrosine kinase): biochemical pActivity 6.7
- LCK (LCK proto-oncogene, Src family tyrosine kinase): biochemical pActivity 8.15; cellular pActivity 5.8
